# adenylate cyclase-inhibiting G protein-coupled receptor signaling pathway

Organism: Xenopus laevis
Source: Gene Ontology annotations
Aspect: biological process
Evidence codes: IEA electronic annotation; ISS sequence or structural similarity

A G protein-coupled receptor signaling pathway in which the signal is transmitted via the inhibition of adenylyl cyclase activity and a subsequent decrease in the intracellular concentration of cyclic AMP (cAMP).

Genes annotated directly (3):
- casr.S (calcium-sensing receptor S homeolog): acts upstream of or within, IEA
- psap.L (prosaposin (variant Gaucher disease and variant metachromatic leukodystrophy) L homeolog): acts upstream of or within, IEA
- psap.S (prosaposin (variant Gaucher disease and variant metachromatic leukodystrophy) S homeolog): acts upstream of or within, IEA

Genes annotated directly: acts upstream of or within, ISS (9):
- aplnr.S (apelin receptor S homeolog)
- smo.L (smoothened, frizzled class receptor L homeolog)
- cxcr4.L (C-X-C motif chemokine receptor 4 L homeolog)
- aplnr.L (apelin receptor L homeolog)
- lpar1.L (lysophosphatidic acid receptor 1 L homeolog)
- smo.S (smoothened, frizzled class receptor S homeolog)
- lpar1.S (lysophosphatidic acid receptor 1 S homeolog)
- cxcr4.S (C-X-C motif chemokine receptor 4 S homeolog)
- gnai3.S (G protein subunit alpha i3 S homeolog)

Further genes annotated to more specific terms (8):
drd2.L drd2.S drd4.S htr1a.L htr1e.L htr1e.S htr1f.L htr1f.S

Identifier: GO:0007193
Synonyms: adenylate cyclase-inhibiting GPCR signaling pathway; G protein signaling, adenylate cyclase inhibiting pathway; G protein signaling, adenylyl cyclase inhibiting pathway; G protein signalling, adenylate cyclase inhibiting pathway; G protein signalling, adenylyl cyclase inhibiting pathway; G-protein signaling, adenylate cyclase inhibiting pathway
Parent terms: is a adenylate cyclase-modulating G protein-coupled receptor signaling pathway
Child terms with annotated genes: adenylate cyclase-inhibiting dopamine receptor signaling pathway (3); adenylate cyclase-inhibiting serotonin receptor signaling pathway (5)
